positive regulation of keratinocyte proliferation
Homo sapiens, Harmonizome dataset GO Biological Process Annotations

Any process that increases the rate, frequency or extent of keratinocyte proliferation. Keratinocyte proliferation is the multiplication or reproduction of keratinocytes, resulting in the expansion of a cell population. (Gene Ontology, GO_0010838)

Link: http://amigo.geneontology.org/amigo/term/GO:0010838
Set type: biological process
Association: gene-biological process associations from curated gene annotations
Measurement: association by literature curation

Genes (8):
REG3G, CDH3, TWIST2, FGF10, TP63, FGF7, REG3A, STXBP4
